Organism: Homo sapiens
Source: Enrichr library CellMarker 2024
Set type: marker genes of a cell type
Resource: http://bio-bigdata.hrbmu.edu.cn/CellMarker/

Genes (10):
ALDH1A1, ALDH1A2, ALDH1A3, ALDH2, CD24, CD44, CTNNB1, KLF2, PROM1, SOX2

Gene list: Cancer Stem Cell Thyroid Human
